Compound: DULOXETINE HYDROCHLORIDE
Species: Homo sapiens
Database: DSigDB
Evidence: approved drug, ChEMBL activity

Targets (1):
- GLP1R (glucagon like peptide 1 receptor): Potency 11220.2 nM
